positive regulation of insulin secretion involved in cellular response to glucose stimulus
Homo sapiens, Gene Ontology annotations

Any process that increases the frequency, rate or extent of the regulated release of insulin that contributes to the response of a cell to glucose.

Identifier: GO:0035774
Synonyms: positive regulation of insulin secretion in response to glucose
Parent terms: is a positive regulation of insulin secretion; is a regulation of insulin secretion involved in cellular response to glucose stimulus
Regulates: positively regulates insulin secretion involved in cellular response to glucose stimulus
Aspect: biological process
Evidence codes: IBA biological aspect of ancestor; IDA direct assay; IEA electronic annotation; IMP mutant phenotype; ISS sequence or structural similarity

Genes annotated directly (16):
- HLA-DRB1 (major histocompatibility complex, class II, DR beta 1): involved in, IMP PMID:21484216
- PPP3CB (protein phosphatase 3 catalytic subunit beta): involved in, ISS; IEA
- GPLD1 (glycosylphosphatidylinositol specific phospholipase D1): involved in, ISS
- STX4 (syntaxin 4): involved in, IMP PMID:12855681; IDA PMID:24552216
- ALDOA (aldolase, fructose-bisphosphate A): involved in, IDA PMID:40446798; IDA (part of positive regulation of insulin secretion involved in cellular response to glucose stimulus) PMID:40446798
- C2CD2L (C2CD2 like): involved in, IMP PMID:28209843; IBA
- RFX6 (regulatory factor X6): involved in, IMP PMID:25497100
- BAIAP3 (BAI1 associated protein 3): involved in, IMP PMID:28626000
- PLA2G6 (phospholipase A2 group VI): involved in, ISS; IEA
- GNAS (GNAS complex locus): involved in, IDA (part of intracellular glucose homeostasis) PMID:40446798
- GCG (glucagon): involved in, IBA; IEA
- TRPM4 (transient receptor potential cation channel subfamily M member 4): involved in, ISS
- ADCY8 (adenylate cyclase 8): involved in, ISS
- EFNA5 (ephrin A5): involved in, ISS; IEA
- TUNAR (transmembrane neural differentiation associated intracellular calcium regulator): involved in, IDA PMID:34513312
- MRGPRE (MAS related GPR family member E): acts upstream of, IDA PMID:40446798

Genes annotated directly: involved in, IEA (21):
- ABCC8 (ATP binding cassette subfamily C member 8)
- ARRB1 (arrestin beta 1)
- CACNA2D1 (calcium voltage-gated channel auxiliary subunit alpha2delta 1)
- CACNG4 (calcium voltage-gated channel auxiliary subunit gamma 4)
- CAMP (cathelicidin antimicrobial peptide)
- CARTPT (CART prepropeptide)
- DYNLL1 (dynein light chain LC8-type 1)
- GHRL (ghrelin and obestatin prepropeptide)
- GPRC6A (G protein-coupled receptor class C group 6 member A)
- MLXIPL (MLX interacting protein like)
- NADK (NAD kinase)
- NR1H4 (nuclear receptor subfamily 1 group H member 4)
- OSBP (oxysterol binding protein)
- OXCT1 (3-oxoacid CoA-transferase 1)
- PPARD (peroxisome proliferator activated receptor delta)
- PRKN (parkin RBR E3 ubiquitin protein ligase)
- RAC1 (Rac family small GTPase 1)
- SLC2A2 (solute carrier family 2 member 2)
- SYBU (syntabulin)
- TRPA1 (transient receptor potential cation channel subfamily A member 1)
- TRPM5 (transient receptor potential cation channel subfamily M member 5)
